# ZNF138 human tf ARCHS4 coexpression

Organism: Homo sapiens
Source: Enrichr library ARCHS4 TFs Coexp
Set type: genes whose expression correlates most with the named gene across public RNA-seq samples
Resource: http://amp.pharm.mssm.edu/archs4

Genes (299):
C18orf32, ZNF141, MTRNR2L12, CSRNP3, PPP1R1C, DDX5, EID1, GTF2A2, ZNF708, PHF6, FER, AC124312.1, MRPL42, LRRC7, SCOC, ZNF573, ZNF525, DUSP12, ZNF253, AMN1, COPS4, AK6, ELAVL2, REEP1, CBX5,
TRAM1L1, RUFY2, SRP9, PGAP1, TUBA1A, ACVR2A, RP11-740N7.4, RP11-746M1.2, TSG101, NREP, ZNF254, WDR5B, PCDHB2, ATG12, RMND1, UBE2Q2P2, WASF1, FAM171B, HAT1, FOXG1, RBBP4, B3GALNT1, TRDMT1, GNG2, PTBP2,
TMEM209, RP11-258C19.4, YIPF5, RP11-15J10.1, ACTR10, JPT1, SLC39A10, FNBP1L, ZFP37, RO60, TAF7, PAIP2, NUDT21, ZNF879, G2E3, CALM2, CCDC88A, ZNF649, FGF13, MMADHC, MSMO1, SUMO1, ZNF738, AC000041.10, UGGT2,
DLX1, SMN2, ZFP82, PTP4A1P3, GOLT1B, UBE2V2, SKP1, EIF4EP2, SKA2, ZNF418, SMC3, ZNF791, WNK3, UBA6, PDPN, CD200, ZNF883, IDI1, ADD2, UBE2D1, TRO, MSH2, SNX4, ZNF486, AC092881.1,
SMIM18, KRT17P7, RFK, ZNF714, TET1, RAB18, PTPRD, SOX11, RP11-311P8.2, DAAM1, SLC37A3, DNAAF2, NLGN4Y, MORF4L2, GLB1L3, COPS8, CTC-338M12.13, EIF1B, STMN1, ZNF826P, ZNF292, FBXL2, DCAF13, MSANTD3-TMEFF1, ZNF286B,
CTD-3006G17.2, MORF4L1, SUGT1, TRIM26BP, UNC79, MRAP2, TMSB15A, LRRC40, IQCK, MYADML, ZNF195, CYCS, TCF4, MAP1LC3B, TUBB2BP1, MBIP, C18orf54, PSPHP1, KBTBD6, ZFP1, DPY30, FDFT1, RCN2, BAG4, KLHL13,
GNAI3, CEP57, ZNF813, RTN3, TMEM35A, TP53BP1, SLC16A14, TSPAN6, STK36, ANKRD46, NUDT10, SARAF, SIKE1, ZBTB33, ZNF268, SNRPE, SC5D, SUCLA2, HNRNPDL, MARCHF6, ABI2, PSMC1P1, TMEM128, CETN3, SPCS2,
RARS2, BRWD1, TIA1, SFTA3, BEX4, UBE2N, ORC3, RNF2, HDAC2, ATRX, PTGES3, ERV3-1, CREB1, RSPRY1, ELMOD2, EFCAB7, C5orf22, RANBP17, ZNF91, ZNF606, MLLT11, AASDHPPT, RUNX1T1, INA, BNIP3P13,
AC159540.14, NDUFA5, EIF4E, LCORL, HMGCR, ZPBP2, VBP1, DNM1L, NCBP2, MACIR, MAP2, PRPF39, ZC2HC1A, FLVCR1, WTAP, ZNF43, ZNF670, CTD-3233P19.8, ATAT1, METTL5, PPIL4, ZNF585A, BTF3L4, ZNF484, NAA25,
ARMH4, CCP110, SRP14, TERF1P3, ANAPC13, IP6K2, MAP1B, SRSF3, VN1R76P, KRT17P5, CNN3, SLITRK1, LRRC49, FAM117B, ARID4A, FKBP3, RP11-556O9.4, CCDC90B, ATF7IP, KIDINS220, RAB1A, GTF2F2, ATAD1, MAGEH1, WDR47,
DCC, ZNF730, FSD1L, SEPTIN7, SCHIP1, UBLCP1, PJA1, RPS26P52, SUMO2, TRIM36, CTB-20D2.1, ATAD2B, CRMP1, CSNK1A1, DCTN6, PSPH, VTA1, ZNF107, ZNF260, TTC3, GDAP1, ZNF429, SNHG33, WSB1, RAMAC,
C17orf100, NAE1, PIBF1, CSTF3, ZBED8, SANBR, ACTR6, ZNF962P, ZFP69B, GET1, PIGFP2, KIFAP3, ZFAND6, PCMT1, TBPL1, DPYSL2, UBE2E3, ZNF117, GSTA4, RP11-274B21.13, YWHAQ, RCHY1, KLHL7, HNRNPH2
